# non-midline cleft lip

Organism: Homo sapiens
Source: Harmonizome dataset HPO Gene-Disease Associations
Set type: phenotype
Association: gene-phenotype associations by mapping disease genes to disease phenotypes
Measurement: association by data aggregation

Clefting of the upper lip affecting the lateral portions of the upper lip rather than the midline/median region. (Human Phenotype Ontology, HP_0100335)

Genes (37):
B3GALNT2 B3GNT1 COL4A1 CRPPA DHODH DMPK FGF20 FGFR1 FKRP FKTN GJA1 GLI2 GRHL3 HOXD13 HYLS1 IRF6 ITGA8 KDM6A KIF7 KMT2D LARGE1 LEMD3 NBN PHF8 POMGNT1
POMGNT2 POMK POMT1 POMT2 PTCH1 RET RXYLT1 SF3B4 SMAD4 SUMO1 TFAP2A TP63

Link: http://compbio.charite.de/hpoweb/showterm?id=HP:0100335
